regulation of mitotic cell cycle spindle assembly checkpoint
Schizosaccharomyces pombe, Gene Ontology annotations

Any process that modulates the rate, frequency, or extent of the mitotic cell cycle spindle assembly checkpoint, a cell cycle checkpoint that delays the metaphase/anaphase transition of a mitotic nuclear division until the spindle is correctly assembled and chromosomes are attached to the spindle.

Identifier: GO:0090266
Parent terms: is a regulation of mitotic nuclear division; is a regulation of mitotic sister chromatid separation; is a regulation of mitotic metaphase/anaphase transition; is a regulation of mitotic sister chromatid segregation; is a regulation of mitotic spindle checkpoint
Regulates: regulates mitotic spindle assembly checkpoint signaling
Child terms with annotated genes: positive regulation of mitotic cell cycle spindle assembly checkpoint (1); negative regulation of mitotic spindle assembly checkpoint signaling (9)
Aspect: biological process
Evidence codes: EXP inferred from experiment; IEA electronic annotation

Genes annotated directly (2):
- bub3 (mitotic spindle checkpoint WD repeat protein Bub3): involved in, EXP PMID:22660415
- ark1 (aurora kinase): involved in, IEA

Further genes annotated to more specific terms (8):
ubc11 par2 par1 dnt1 spc7 klp6 klp5 dis2
